# BRANCHIAL ARCH ABNORMALITIES, CHOANAL ATRESIA, ATHELIA, HEARING LOSS, AND HYPOTHYROIDISM SYNDROME

Organism: Rattus norvegicus
Source: Rat Genome Database disease ontology annotations
Evidence codes: ISO sequence orthology

This disease is an autosomal dominant disorder characterized by choanal atresia, athelia or hypoplastic nipples, branchial sinus abnormalities, neck pits, lacrimal duct anomalies, hearing loss, external ear malformations, and thyroid abnormalities.

Genes annotated directly (1):
- Kmt2d (lysine methyltransferase 2D): ISO from OMIM; ISO from ClinVar PMID:12002153

Identifier: DOID:9006871
Synonyms: BCAHH; CHOANAL ATRESIA-ATHELIA-HYPOTHYROIDISM-DELAYED PUBERTY-SHORT STATURE SYNDROME
Parent terms: is a hypothyroidism; is a branchiootorenal syndrome; is a Amastia; is a Hearing Loss; is a choanal atresia
